Organism: Saccharomyces cerevisiae S288C
Source: Saccharomyces Genome Database phenotype annotations

Genes whose perturbation gives this phenotype (5):
- APN1 (DNA-(apurinic or apyrimidinic site) lyase APN1): null, classical genetics, Astaxanthin reduces mutation rate of DNA repair mutants PMID:33108581
- APN2 (DNA-(apurinic or apyrimidinic site) lyase APN2): null, classical genetics, Astaxanthin reduces mutation rate of DNA repair mutants PMID:33108581
- OGG1 (8-oxoguanine glycosylase OGG1): null, classical genetics, Astaxanthin reduces mutation rate of DNA repair mutants PMID:33108581
- RAD1 (ssDNA endodeoxyribonuclease RAD1): null, classical genetics, Astaxanthin reduces mutation rate of DNA repair mutants PMID:33108581
- RAD51 (recombinase RAD51): null, classical genetics, Astaxanthin reduces mutation rate of DNA repair mutants PMID:33108581

Phenotype: mutation frequency: decreased (astaxanthin)
Parent terms: is a mutation frequency: decreased
